Gene set: PAK6
Species: Homo sapiens
Database: Harmonizome dataset Kinase Library Serine Threonine Kinome Atlas
Description: p21 protein (Cdc42/Rac)-activated kinase 6. This gene encodes a member of a family of p21-stimulated serine/threonine protein kinases, which contain an amino-terminal Cdc42/Rac interactive binding (CRIB) domain and a carboxyl-terminal kinase domain. These kinases function in a number of cellular processes, including cytoskeleton rearrangement, apoptosis, and the mitogen-activated protein (MAP) kinase signaling pathway. The protein encoded by this gene interacts with androgen receptor (AR) and translocates to the nucleus, where it is involved in transcriptional regulation. Changes in expression of this gene have been linked to prostate cancer. Alternative splicing results in multiple transcript variants. [provided by RefSeq, Mar 2013] (NCBI Entrez Gene Database, 56924)
Set type: kinase
Association: substrate-kinase associations from high-thorughput phosphoproteomics data
Measurement: protein phosphorylation by PSPA

Genes (100):
MAST3, PDE3B, SCAF1, WNK2, WNK1, OSBPL5, FAM131B, PPP1R10, MYBPC3, PKP3, PALB2, IRS1, MKI67, KAT5, DGKZ, SPAG1, ETV6, MYO1C, RASSF1, KIF2C, KIF23, SGO1, STRADA, TMEM217, SACK1H,
SACK1B, IRAG1, CCDC120, GLI1, PPP1R16B, HIVEP1, MSH6, CCDC88C, GATA3, LIN9, PANK2, DMXL1, PLEKHA6, MAP1LC3A, SACK1E, WDR81, DEPDC1B, PLEC, MYO7B, ZC3H11A, PLEKHG2, PLEKHG3, PLEKHG1, ASPHD1, TNFRSF11A,
SRBD1, RGCC, NFATC2, AEBP2, ATRX, DRD2, ANKRD33B, GTF3C1, WDR43, PRKDC, TP53BP2, CDCA8, CDCA2, GOLGB1, PPP1R13B, CDC42EP4, RAPGEF1, KCTD15, SPAST, RIF1, CARMIL2, XIRP2, TRAK1, RAD54L, GRK7,
STXBP5L, RALA, PFAS, PPP1R12A, PPP1R12B, RBM15B, WNK4, RASGRF1, POLR1E, MAP3K2, SETD2, CDC25B, UBR5, TESK2, MPIG6B, ATOSB, PKD1, SCAF11, ALPK3, LLGL2, PRP4K, ZNF212, PIK3C2B, RHBDF2, MAST2
